Organism: Homo sapiens
Source: Harmonizome
curated annotations of genes with biological processes

regulation of voltage-gated potassium channel activity involved in ventricular cardiac muscle cell action potential repolarization: NOS1AP, RNF207
negative regulation of mesenchymal cell proliferation involved in ureter development: BMP4
  Any process that decreases the frequency, rate or extent of mesenchymal cell proliferation that contributes to the progression of the ureter gland over time. A mesenchymal cell is a cell that normally gives rise to other cells that are organized as three-dimensional masses, rather than sheets. (Gene Ontology, GO_0072200)
regulation of tyrosine phosphorylation of stat6 protein: IL13, PTPN2
  Any process that modulates the frequency, rate or extent of introducing a phosphate group to a tyrosine residue of a Stat6 protein. (Gene Ontology, GO_0042525)
vasoconstriction of artery involved in ischemic response to lowering of systemic arterial blood pressure: MANF
  The vasoconstriction that is triggered by vasomotor excitation resulting from the detection of high carbon dioxide levels in the vasomotor center of the central nervous system. (Gene Ontology, GO_0002014)
smoothened signaling pathway involved in ventral spinal cord patterning: GLI2, GLI3, SMO, SUFU
  The series of molecular signals generated as a consequence of activation of the transmembrane protein Smoothened that results in the spatial identity of regions along the dorsal-ventral axis of the spinal cord. (Gene Ontology, GO_0021910)
wnt signaling pathway involved in heart development: CTNNB1, LRP6, VANGL2, WNT3A, WNT5A, WNT8A
  The series of molecular signals initiated by binding of Wnt protein to a receptor on the surface of the target cell, resulting a change in cell state that contributes to the progression of the heart over time. (Gene Ontology, GO_0003306)
receptor-mediated virion attachment to host cell: ACE2, CD81, GAS6, ICAM1, LRRC15
  The process by which a virion attaches to a host cell by binding to a receptor on the host cell surface. (Gene Ontology, GO_0046813)
nad biosynthesis via nicotinamide riboside salvage pathway: PNP
  The chemical reactions and pathways resulting in the formation of nicotinamide adenine dinucleotide (NAD) from the vitamin precursor nicotinamide riboside. (Gene Ontology, GO_0034356)
plasma membrane long-chain fatty acid transport: CD36, SLC27A5
  The directed movement of long-chain fatty acids across the plasma membrane. A long-chain fatty acid is a fatty acid with a chain length between C13 and C22. (Gene Ontology, GO_0015911)
positive regulation of respiratory burst involved in inflammatory response: LBP, RPS19
  Any process that increases the rate, frequency or extent of a phase of elevated metabolic activity, during which oxygen consumption increases made as a defense response ; this leads to the production, by an NADH dependent system, of hydrogen peroxide (H2O2), superoxide anions and hydroxyl radicals. (Gene Ontology, GO_0060265)
negative regulation of hydrogen peroxide catabolic process: HP
  Any process that stops, prevents or reduces the frequency, rate or extent of hydrogen peroxide catabolic process. (Gene Ontology, GO_2000296)
positive regulation of chromatin assembly or disassembly: TAL1, TPR
  Any process that activates or increases the frequency, rate or extent of chromatin assembly or disassembly. (Gene Ontology, GO_0045799)
positive regulation of granzyme a production: XCL1
  Any process that activates or increases the frequency, rate or extent of granzyme A production. (Gene Ontology, GO_2000513)
negative regulation of dendritic spine morphogenesis: EFNA1, NGEF, PTEN
  Any process that decreases the rate, frequency, or extent of dendritic spine morphogenesis, the process in which the anatomical structures of a dendritic spine are generated and organized. A dendritic spine is a protrusion from a dendrite and a specialized subcellular compartment involved in synaptic transmission. (Gene Ontology, GO_0061002)
calcium ion transmembrane import into mitochondrion: MCU, MICU1, SMDT1
  A process in which a calcium ion (Ca2+) is transported from one side of a membrane to the other into the mitochondrion by means of some agent such as a transporter or pore. (Gene Ontology, GO_0036444)
negative regulation of anti-mullerian hormone signaling pathway: AMHR2
  Any process that stops, prevents or reduces the frequency, rate or extent of anti-Mullerian hormone signaling pathway. (Gene Ontology, GO_1902613)
regulation of metanephric comma-shaped body morphogenesis: BMP4
  Any process that modulates the frequency, rate or extent of metanephric comma-shaped body morphogenesis. (Gene Ontology, GO_2000006)
histidine catabolic process to glutamate and formamide: AMDHD1, FTCD, HAL, UROC1
  The chemical reactions and pathways resulting in the breakdown of histidine into other compounds, including glutamate and formamide. (Gene Ontology, GO_0019556)
mast cell secretory granule organization: LYST, SRGN
  A process that is carried out at the cellular level which results in the assembly, arrangement of constituent parts, or disassembly of a secretory granule in a mast cell. A secretory granule is a small subcellular vesicle, surrounded by a membrane, that is formed from the Golgi apparatus and contains a highly concentrated protein destined for secretion. (Gene Ontology, GO_0033364)
negative regulation of calcium ion import: PLN, SEMG1, SLC30A1, SLN, SPINK1, TRIM27
  Any process that decreases the rate, frequency, or extent of the directed movement of calcium ions into a cell or organelle. (Gene Ontology, GO_0090281)
positive regulation of mapkkk cascade by fibroblast growth factor receptor signaling pathway: FGF21, FGF23, FGFR1, FGFR3, KL, KLB
  The series of molecular signals generated as a consequence of a fibroblast growth factor receptor binding to one of its physiological ligands resulting in an increase in the rate or frequency of a MAPKKK cascade. (Gene Ontology, GO_0090080)
sequestering of nodal from receptor via nodal binding: DAND5
  Binding to a nodal protein in the extracellular region, and inhibiting nodal signaling by preventing nodal from binding to its cell surface receptor. (Gene Ontology, GO_0038101)
regulation of transcription involved in primary germ layer cell fate commitment: ETV2, SOX17
  Any process that modulates the frequency, rate or extent of transcription from an RNA polymerase II promoter that results in cells adopting an endoderm, ectoderm or mesoderm cell fate. (Gene Ontology, GO_0060796)
post-embryonic retina morphogenesis in camera-type eye: CCDC66, DSCAM, GRK1
  The process in which the anatomical structure of the retina is generated and organized in a camera-type eye during the post-embryonic life stage. (Gene Ontology, GO_0060060)
cell-cell signaling involved in cardiac conduction: CASQ2, PKP2, RNF207, RYR2
  Any process that mediates the transfer of information from one cell to another and contributes to the heart process that regulates cardiac muscle contraction; beginning with the generation of an action potential in the sinoatrial node and ending with regulation of contraction of the myocardium. (Gene Ontology, GO_0086019)
negative regulation of hydrogen peroxide biosynthetic process: MPV17L
  Any process that decreases the rate, frequency or extent of hydrogen peroxide biosynthesis. The chemical reactions and pathways resulting in the formation of hydrogen peroxide (H2O2), a potentially harmful byproduct of aerobic cellular respiration which can cause damage to DNA. (Gene Ontology, GO_0010730)
positive regulation of androgen receptor activity: PARK7
  Any process that activates or increases the frequency, rate or extent of androgen receptor activity. (Gene Ontology, GO_2000825)
regulation of late endosome to lysosome transport: LRRK2, SNAPIN, VPS35
  Any process that modulates the frequency, rate or extent of late endosome to lysosome transport. (Gene Ontology, GO_1902822)
bmp signaling pathway involved in heart development: BMP2, BMP4, MSX1, MSX2
  A series of molecular signals initiated by the binding of a member of the BMP (bone morphogenetic protein) family to a receptor on the surface of a target cell, which contributes to the progression of the heart over time. (Gene Ontology, GO_0061312)
regulation of type iii hypersensitivity: FCER1G
  Any process that modulates the frequency, rate, or extent of type III hypersensitivity, a type of inflammatory response. (Gene Ontology, GO_0001803)

Collection: GO Biological Process Annotations
